Organism: Dictyostelium discoideum
Source: Gene Ontology annotations
Aspect: molecular function
Evidence codes: IBA biological aspect of ancestor; IDA direct assay; IEA electronic annotation; ISS sequence or structural similarity

Genes annotated directly (1):
- qdpr: enables, IDA PMID:21819985; IDA PMID:21871890; IEA; ISS; 1 more

GO term: 6,7-dihydropteridine reductase activity
Catalysis of the reaction: NAD(P)+ + 5,6,7,8-tetrahydropteridine = NAD(P)H + H+ + 6,7-dihydropteridine.
Identifier: GO:0004155
Synonyms: dihydropteridine reductase activity
Parent terms: is a oxidoreductase activity, acting on the CH-NH group of donors, NAD or NADP as acceptor
